Organism: Sus scrofa
Source: Gene Ontology annotations
Aspect: biological process
Evidence codes: IBA biological aspect of ancestor; IEA electronic annotation; ISS sequence or structural similarity

Genes annotated directly (1):
- TGFB2 (transforming growth factor beta 2): involved in, ISS

Genes annotated directly: involved in, IEA (15):
CD34, CDK13, CIAPIN1, CSF1R, FLT3, FOXN1, KAT8, KIT, MKNK2, NOTCH3, OGT, PBXIP1, PTPRJ, TEK, ZBTB16

Genes annotated directly: involved in, IBA (6):
SH2B3, RUNX3, PGM3, RTKN2, MEIS3, IL7R

Further genes annotated to more specific terms (256):
A0A287BS91, ABCB10, ADAM17, ADGRG3, AHSP, AIRE, ALAS2, ANG, ANXA1, APP, ARID3C, ARIH2, ARMC6, ASCL2, ATF2, ATF4, ATM, ATP11C, ATP5IF1, AXL, BATF, BATF2, BATF3, BLOC1S2, BLVRB,
BMP2, CAMK4, CASP3, CCN4, CD28, CD3D, CD3E, CD3G, CD4, CD79A, CD79B, CD81, CD8A, CDH17, CDIN1, CEBPA, CEBPE, CEBPG, CHD7, CLEC1B, CLPB, CSF1, CSF2, CSF3, CTSV,
DCAF1, DCSTAMP, DLL1, DLL4, DMTN, DOCK10, DYRK3, EFNA2, ENTPD7, EOMES, EPHA2, EPO, ETV6, F1RII5, F2RL1, FARP2, FLT3LG, FLVCR1, FNIP1, FOXP3, FSTL3, GAB2, GAS6, GATA1, GATA3,
GLI3, GLO1, GP1BB, GPHRA, GPR183, GPS2, HBA, HBB, HBE1, HBM, HBQ1, HBZ, HCLS1, HOXB4, HSPA9, ICOS, IFNG, IKZF1, IKZF3, IL10, IL12B, IL21, IL2RG, IL31RA, IL33R,
IL4, IL6, IL6R, INHBA, IREB2, IRF2BP2, IRF4, ITGB1, ITK, JAG2, JAK2, KCNQ1, KDM1A, KDR, KITLG, KMT2A, KMT2E, LCK, LEF1, LEP, LEPR, LFNG, LMO2, LOC100513868, LOC106504268,
LOC110259958, LRRC8A, LY6D, LY9, LYAR, LYL1, MAF, MED1, MEF2C, MEN1, MFAP5, MFHAS1, MFNG, MIMS2, MIXL1, MLLT3, MPIG6B, MPL, MS4A1, MTOR, MXRA7, MYH9, NBEAL2, NEMP1, NFIL3,
NFKBIZ, NHEJ1, NPM1, NR3C1, NRROS, OCSTAMP, OSCAR, OSTM1, P02009, P04246, P2RX5, PBX1, PDP2, PHF14, PIK3R1, PIP4K2A, PIR, PLCG2, PLEK2, POU2AF1, PRR7, PRTN3, PTK2B, PTPRC, QKI,
RABL3, RACGAP1, RAG1, RAG2, RCOR1, RELB, RHOA, RHOH, RIPK3, RPS14, RRAS, RSAD2, RXRA, SBDS, SBNO2, SCART1, SELENOW, SEMA4A, SFRP1, SFRP2, SH3PXD2A, SHH, SLAMF1, SLAMF6, SLC1A5,
SLC25A38, SLC25A5, SLC39A7, SMC2, SMC4, SMIM1, SNX10, SOX4, SP7, SPIB, SPN, ST3GAL1, STAT3, STAT5A, STAT5B, TAL1, TBK1, TBX21, TCTA, TENT4B, TF, TFRC, TGFB1, THEMIS, THOC5,
THPO, TMEM190, TMEM98, TMIGD2, TNFRSF11A, TNFRSF13B, TNFSF11, TNFSF8, TOX, TPD52, TPM4, TRAF6, TREM2, TRPM2, TSPO2, TUBB1, TYROBP, UBD, UCP2, UFL1, USP44, VEGFA, VPS54, WNT10B, WNT2B,
WNT5A, YTHDF2, ZBTB46, ZBTB7A, ZBTB7B, ZFPM1

GO term: hemopoiesis
The process whose specific outcome is the progression of the myeloid and lymphoid derived organ/tissue systems of the blood and other parts of the body over time, from formation to the mature structure. The site of hemopoiesis is variable during development, but occurs primarily in bone marrow or kidney in many adult vertebrates.
Identifier: GO:0030097
Synonyms: blood cell biosynthesis; blood cell formation; haemopoiesis; hematopoiesis
Parent terms: is a cell development
Child terms with annotated genes: hematopoietic progenitor cell differentiation (20); leukocyte differentiation (179); myeloid cell differentiation (128); embryonic hemopoiesis (10); post-embryonic hemopoiesis (1); definitive hemopoiesis (3); myeloid cell development (30); hematopoietic stem cell proliferation (9)
